Structure: AWC-ON
Species: Caenorhabditis elegans
Database: WormBase anatomy annotations
Description: one of the two AWC neurons, stochastically determined, in which the str-2 promoter is active
Identifier: WBbt:0005832
Parent terms: is a AWC

Genes expressed here (18):
- str-2 (Serpentine receptor class r-10): WBPaper00049114; WBPaper00060815
- mir-71 (ncRNA): WBPaper00041411
- lin-41 (Protein lin-41): WBPaper00061922
- srt-28 (G protein-coupled receptor;Serpentine Receptor, class T): WBPaper00037048 | enriched, WBPaper00061651
- nsy-7 (Transcription factor nsy-7): WBPaper00058960; WBPaper00060123 | enriched, WBPaper00061651
- dsc-1 (Homeobox protein dsc-1): WBPaper00060123 | enriched, WBPaper00061651
- imb-2 (Importin N-terminal domain-containing protein): WBPaper00058960
- dmd-9 (DM domain-containing protein): WBPaper00064718 | enriched, WBPaper00061651
- srt-26 (pseudo): WBPaper00037048
- mls-2 (Homeobox protein mls-2): WBPaper00062471
- srt-7 (Serpentine Receptor, class T): WBPaper00053510
- gpc-1 (Guanine nucleotide-binding protein subunit gamma): enriched, WBPaper00061651 | uncertain, WBPaper00060815
- srt-29 (Serpentine Receptor, class T): WBPaper00037048
- ceh-36 (Homeobox protein ceh-36): WBPaper00060123 | enriched, WBPaper00061651
- sox-2 (HMG box domain-containing protein;Transcription factor sox-2): WBPaper00058960
- ceh-23 (Homeobox protein ceh-23): WBPaper00060123 | enriched, WBPaper00061651
- slo-2 (RCK N-terminal domain-containing protein): WBPaper00049114
- slo-1 (BK channel;Calcium-activated potassium channel slo-1): WBPaper00049114

Genes expressed here: WBPaper00060123 (17):
ceh-100, ceh-18, ceh-21, ceh-30, ceh-38, ceh-39, ceh-41, ceh-44, ceh-48, ceh-54, ceh-58, ceh-74, ceh-79, ceh-82, ceh-88, ceh-89, zag-1

Genes expressed here: enriched, WBPaper00061651 (176):
ags-3, akt-1, arcp-1, arl-3, atf-4, B0034.5, B0294.1, B0457.6, bbs-2, bigr-1, C05C12.5, C06B3.6, C13G3.1, C27A7.8, C29H12.6, C30G12.10, C31H2.3, C33B4.4, C34B2.9, C34D1.4, C35E7.11, C44B11.6, C50F4.6, che-12, ctc-2,
daf-11, daf-19, daf-28, droe-4, E02A10.3, eat-4, eef-1G, ensa-1, F02E11.7, F18A11.5, F19B10.13, F19C7.8, F23D12.3, F26F12.8, F28F9.3, F37C12.14, F45D3.3, F45D3.4, F46A8.13, F46B6.9, F54D1.1, F58F9.1, F59A7.2, fbxa-24, fipr-7,
flp-16, flp-4, flp-6, flp-9, glb-14, gst-1, guk-1, hen-1, his-35, his-37, his-41, hsp-16.2, hsp-16.41, ilys-5, inpp-1, ins-14, ins-18, ins-21, ins-22, ins-23, K01A12.2, K02E2.6, K06A4.2, K07C11.7, K09H11.6,
K10D6.4, K11H12.9, klu-2, kvs-2, linc-11, linc-7, mapk-15, max-2, mcp-1, memo-1, mps-1, msa-1, ND1, ndk-1, nex-4, nhr-105, nhr-198, nhr-21, nhr-36, nhr-45, nhr-6, nlp-3, nlp-47, nlp-5, nlp-63,
nlp-7, nlp-91, npr-34, npr-43, nssp-13, nssp-14, nssp-30, nssp-48, nssp-55, nssp-62, nssp-66, nssp-67, nssp-85, nssp-91, ntc-1, odr-3, oig-8, par-5, pcbd-1, pde-1, pgal-1, pghm-1, phkb-1, pmk-3, prdx-2,
ptp-4A2, pyt-1, R08A2.7, R10H10.4, rab-10, rbm-3.2, rdl-1, rege-1, rfip-1, rgs-2, rgs-3, rmd-2, rnp-9, rpl-23A.1, rpl-27, rpl-7A, rplp-1, sbt-1, shk-1, snt-4, srf-5, srt-24, srt-41, srt-42, srx-50,
ssr-2, str-168, T05H10.8, T06G6.3, T10B10.4, T11B7.2, T24C4.3, T27A10.2, tax-2, tct-1, tsp-7, ttr-16, unc-43, W03G1.5, W05H9.3, Y17D7B.10, Y37F4.1, Y38H6C.8, Y41C4A.17, Y43F8C.11, Y53F4B.45, Y97E10C.1, ZC487.1, ZK384.7, ZK418.10,
ZK418.11
